microRNA set: anterior/posterior axis specification, embryo (GO:0008595)
Species: Homo sapiens
Database: miEAA, GO Annotations indirect mature

microRNAs (150):
- hsa-miR-148a-3p
- hsa-miR-1277-5p
- hsa-miR-520g-3p
- hsa-miR-7159-5p
- hsa-miR-5694
- hsa-miR-3065-5p
- hsa-miR-149-3p
- hsa-miR-3689c
- hsa-miR-6818-3p
- hsa-miR-4692
- hsa-miR-383-3p
- hsa-miR-593-3p
- hsa-miR-7160-5p
- hsa-miR-665
- hsa-miR-339-5p
- hsa-miR-1226-3p
- hsa-miR-4478
- hsa-miR-6895-3p
- hsa-miR-300
- hsa-miR-3122
- hsa-miR-574-5p
- hsa-miR-369-3p
- hsa-miR-485-5p
- hsa-miR-10b-5p
- hsa-miR-1305
- hsa-miR-8055
- hsa-miR-128-3p
- hsa-miR-22-5p
- hsa-miR-607
- hsa-miR-1910-3p
- hsa-miR-425-3p
- hsa-miR-4790-3p
- hsa-miR-6780a-5p
- hsa-miR-6883-5p
- hsa-miR-490-3p
- hsa-miR-4514
- hsa-miR-3913-5p
- hsa-miR-6507-3p
- hsa-miR-5699-3p
- hsa-miR-3672
- hsa-miR-4742-3p
- hsa-miR-6788-5p
- hsa-miR-4421
- hsa-miR-660-3p
- hsa-miR-656-3p
- hsa-miR-30b-3p
- hsa-miR-6893-5p
- hsa-miR-520a-3p
- hsa-miR-1288-5p
- hsa-miR-7851-3p
- hsa-miR-3689b-3p
- hsa-miR-22-3p
- hsa-miR-377-5p
- hsa-miR-4693-3p
- hsa-miR-4670-3p
- hsa-miR-148b-3p
- hsa-miR-6746-5p
- hsa-miR-940
- hsa-miR-671-3p
- hsa-miR-410-3p
- hsa-miR-203a-3p
- hsa-miR-152-3p
- hsa-miR-6765-5p
- hsa-miR-873-3p
- hsa-miR-6771-5p
- hsa-miR-7106-5p
- hsa-miR-30c-2-3p
- hsa-miR-4684-5p
- hsa-miR-5692b
- hsa-miR-374a-5p
- hsa-miR-527
- hsa-miR-7-1-3p
- hsa-miR-6867-5p
- hsa-miR-6511a-5p
- hsa-miR-6779-5p
- hsa-miR-381-3p
- hsa-miR-24-3p
- hsa-miR-30c-1-3p
- hsa-miR-6785-5p
- hsa-miR-1304-5p
- hsa-miR-6808-5p
- hsa-miR-520h
- hsa-miR-98-3p
- hsa-miR-4722-5p
- hsa-miR-4659a-3p
- hsa-miR-6086
- hsa-miR-548ac
- hsa-miR-4649-3p
- hsa-miR-196a-5p
- hsa-miR-4666a-3p
- hsa-let-7f-1-3p
- hsa-miR-595
- hsa-miR-16-5p
- hsa-miR-26b-5p
- hsa-miR-5193
- hsa-miR-653-5p
- hsa-miR-548z
- hsa-miR-526b-5p
- hsa-miR-3929
- hsa-miR-6818-5p
- hsa-miR-548at-3p
- hsa-miR-3182
- hsa-miR-34a-5p
- hsa-miR-6884-5p
- hsa-miR-4476
- hsa-miR-3924
- hsa-miR-1827
- hsa-miR-505-3p
- hsa-miR-3650
- hsa-miR-518a-5p
- hsa-miR-548bb-3p
- hsa-miR-335-3p
- hsa-miR-10a-5p
- hsa-let-7b-3p
- hsa-miR-219a-5p
- hsa-miR-1273h-5p
- hsa-miR-3611
- hsa-miR-4728-5p
- hsa-miR-4659b-3p
- hsa-miR-4768-3p
- hsa-miR-548d-3p
- hsa-miR-6732-3p
- hsa-miR-149-5p
- hsa-miR-450a-1-3p
- hsa-miR-548aw
- hsa-miR-548h-3p
- hsa-let-7a-3p
- hsa-miR-29c-3p
- hsa-miR-125b-5p
- hsa-miR-548ay-3p
- hsa-miR-6513-5p
- hsa-miR-216b-5p
- hsa-miR-6799-5p
- hsa-miR-190a-3p
- hsa-miR-374b-5p
- hsa-miR-1-3p
- hsa-miR-3671
- hsa-miR-5011-5p
- hsa-miR-6864-3p
- hsa-miR-548c-3p
- hsa-miR-548at-5p
- hsa-miR-887-5p
- hsa-miR-7-2-3p
- hsa-miR-3689a-3p
- hsa-miR-137-3p
- hsa-miR-6876-5p
- hsa-miR-5692c
- hsa-miR-515-5p
- hsa-miR-23a-3p
- hsa-miR-206
